GO term: pteridine metabolic process
Species: Drosophila melanogaster
Database: Gene Ontology annotations
Description: The chemical reactions and pathways involving pteridine, pyrazino(2,3-dipyrimidine), the parent structure of pterins and the pteroyl group.
Identifier: GO:0019889
Synonyms: pteridine metabolism
Parent terms: is a pteridine-containing compound metabolic process
Child terms with annotated genes: pteridine biosynthetic process (3)
Aspect: biological process
Evidence codes: IMP mutant phenotype

Genes annotated directly (1):
- pn (prune): involved in, IMP PMID:1425777

Further genes annotated to more specific terms (3):
pr, Pu, se
